Gene list: NKX6-2 human tf ARCHS4 coexpression
Species: Homo sapiens
Database: Enrichr library ARCHS4 TFs Coexp
Set type: genes whose expression correlates most with the named gene across public RNA-seq samples
Resource: http://amp.pharm.mssm.edu/archs4

Genes (299):
PEBP1, KCNJ9, ELAVL3, ZSCAN18, SYN1, DAAM2, TUBB4A, CLDN11, MYRF, CNDP1, TMEM235, KCNJ10, RP5-1187M17.10, PKP4, MAPK8IP2, CDKN1C, PRKCG, RAB40B, LRRC4B, RP11-542C16.2, MAPK8IP1, SEPTIN4, PSD, MT3, LARP6,
PHYHIP, MAP6, BAALC, GPR37, EPB41L1, RAPGEF4, MBP, SORCS2, TMEM278, SLC12A5, DTX3, KCNJ4, CABP1, PRSS55, CARNS1, DNAJB2, LGI4, HABP4, FGF1, TMEM178A, NTSR2, ASPNAT, TMEM151A, MAPK4, PTGDS,
CHADL, B3GAT1, MAP6D1, DUSP8, CERS1, CA11, WASF3, LY6H, PHLDB1, RAPGEF5, SEC14L5, INA, KIF5C, SEPTIN8, GNAZ, SLC5A11, RRN3P3, SLAIN1, THRA, VXN, MTSS2, MT-ND3, CNP, APBB1, NCDN,
PAQR8, TTLL7, SV2A, ASPHD1, ABCA2, SCD5, RP11-756A22.7, PSMD7, TAFA5, CELF5, LGI3, PALM, HIPK2, RAPGEF3, ZFP41, MTURN, GPRC5B, FAM219A, DIRAS1, KIF1A, GDI1, LCNL1, MOG, SYT11, IGSF8,
ARHGEF25, CNTNAP4, MCF2L, SPTBN4, RUNDC3A, UNC5A, SNCB, GRIN1, GABBR2, CASKIN1, CACNG7, GFAP, BOK, HSPA12A, OTUD7A, PNMA8B, KLHDC9, GNAO1, IQSEC3, NHLH1, PLEKHB1, PDZD4, ATP2B3, NRBF2P5, SAMD14,
GABARAPL1, METRN, EVI5L, PGBD5, GABRA1, GPM6A, VAMP2, CNTN2, JPH3, SLC8A2, ARHGDIG, FAM171A1, BSN, SCAMP5, GPR162, PACSIN1, CRYAB, CPLX2, RPS15AP38, GABBR1, REEP2, NFASC, HHATL, DNAJC6, KCNQ2,
EFHD1, CHN1, KNDC1, MAG, NDUFA7, RAB3A, APLP1, SCN2B, GABRD, GJC2, PAIP2B, LASP1NB, CADM3, TMEM130, ATP1B2, GPR37L1, CAMK2B, IGSF21, SLC22A17, FAM131B, RP4-612C19.1, CTXN1, PSD2, DBNDD2, SMIM10L2A,
ARNT2, CLDND1, PEA15, HNRNPA1P40, TTBK1, APC2, GRIN2C, BCAS1, RIMS3, TCEAL3, ZIC1, PACS2, DYNLT4, PLXNB3, ANO8, NPTXR, NRXN2, SRCIN1, MYT1, SULT4A1, CHRNE, PPP2R2C, EFS, STMN4, CPLX1,
OPALIN, HCN2, CADM4, ERMN, TPPP, PLEKHH1, LMTK3, FBXO2, HDAC11, CNIH2, CDH20, DNM1, RP11-283C24.2, PRR18, OLFM1, RBFOX3, INPP5A, FAIM2, NACAD, GDF1, CLIP2, MAPT, CASTOR3P, PAQR6, THRB,
TMEM59L, JPH4, RP11-325O24.5, GTF2IP1, AC007365.4, CDK18, PRRT2, ZCCHC24, GAS7, DOC2A, FEZ1, PINK1, SERP2, RAB6B, MOBP, ARHGEF4, TP53INP2, CEND1, ISLR2, ADARB2, TTYH2, C8orf89, LYNX1, INSM1, BRSK2,
LMTK1, RPL7AP30, QDPR, CTD-3066C23.1, MAPRE3, BRSK1, SETP14, COPS9, CLIP3, EEF1B2P6, SELENOW, SSBP3, TMEM144, PLP1, AGAP1, ADORA1, KIF5A, STMN3, APBA2, RP11-84A14.6, FMNL2, NCAM1, LHPP, SAT2, HSPA2,
NDRG4, RAB11FIP4, LINC00933, SYP, JAKMIP3, RP11-536C10.1, SIX3, SYN2, ADGRG1, FA2H, GRM3, LINGO1, TUSC2, CAMK2N1, ENHO, S100B, NDRG2, CORO2B, KCTD1, CERCAM, SNPH, MAP1A, CTNND2, GPR62
